microRNA set: UBE2Z
Species: Homo sapiens
Database: miEAA, NPInter mature

microRNAs (113):
hsa-miR-101-3p hsa-miR-10b-3p hsa-miR-1184 hsa-miR-1207-3p hsa-miR-1208 hsa-miR-1237-3p hsa-miR-1238-3p hsa-miR-1253 hsa-miR-1266-5p hsa-miR-1284 hsa-miR-1301-3p hsa-miR-130a-3p hsa-miR-130b-3p hsa-miR-132-3p hsa-miR-1323 hsa-miR-133a-3p hsa-miR-133b hsa-miR-137-3p hsa-miR-139-3p hsa-miR-142-3p hsa-miR-149-3p hsa-miR-16-1-3p hsa-miR-183-3p hsa-miR-18a-3p hsa-miR-18b-3p
hsa-miR-1910-5p hsa-miR-1914-3p hsa-miR-193b-3p hsa-miR-200c-3p hsa-miR-204-5p hsa-miR-205-3p hsa-miR-205-5p hsa-miR-211-5p hsa-miR-212-3p hsa-miR-23a-3p hsa-miR-23b-3p hsa-miR-25-3p hsa-miR-26a-2-3p hsa-miR-2909 hsa-miR-29a-3p hsa-miR-29b-2-5p hsa-miR-29c-3p hsa-miR-3065-3p hsa-miR-31-3p hsa-miR-3130-3p hsa-miR-3148 hsa-miR-3170 hsa-miR-3175 hsa-miR-32-3p hsa-miR-320a-3p
hsa-miR-320b hsa-miR-320c hsa-miR-320d hsa-miR-324-3p hsa-miR-335-3p hsa-miR-339-3p hsa-miR-340-3p hsa-miR-363-3p hsa-miR-367-3p hsa-miR-4291 hsa-miR-4292 hsa-miR-4303 hsa-miR-4330 hsa-miR-4429 hsa-miR-448 hsa-miR-4735-3p hsa-miR-495-3p hsa-miR-500a-3p hsa-miR-501-3p hsa-miR-502-3p hsa-miR-509-3-5p hsa-miR-509-3p hsa-miR-515-3p hsa-miR-516a-3p hsa-miR-516b-3p
hsa-miR-520d-3p hsa-miR-524-3p hsa-miR-532-3p hsa-miR-545-3p hsa-miR-548a-3p hsa-miR-548b-3p hsa-miR-548d-3p hsa-miR-548e-3p hsa-miR-548f-3p hsa-miR-548o-3p hsa-miR-548u hsa-miR-548x-3p hsa-miR-550a-3p hsa-miR-5590-3p hsa-miR-5688 hsa-miR-570-3p hsa-miR-573 hsa-miR-579-3p hsa-miR-582-3p hsa-miR-583 hsa-miR-593-3p hsa-miR-605-5p hsa-miR-632 hsa-miR-638 hsa-miR-641
hsa-miR-659-3p hsa-miR-664a-3p hsa-miR-670-3p hsa-miR-7-1-3p hsa-miR-7-2-3p hsa-miR-764 hsa-miR-767-3p hsa-miR-877-3p hsa-miR-9-3p hsa-miR-922 hsa-miR-92a-1-5p hsa-miR-92b-3p hsa-miR-942-5p
